Organism: Homo sapiens
Source: ChEA3 tissue library, circulatory
Content: genes co-expressed with the factor in samples of this tissue

Co-expressed genes (300):
CDK7P1, HNRNPKP3, TUBAP2, RP11-889L3.1, IL12B, RP11-266I3.1, TRIM59, ACTG1P21, RPL21P127, CTD-2290C23.2, RP11-12M9.4, RP11-680E19.1, DPPA2, PPP1R27, LANCL3, SPATA31C1, RPL7P32, AC004692.5, APOF, AC009065.1, AC002310.17, CTD-2192J16.17, OSTCP1, CYP4F62P, CTD-2515H24.1,
RP11-324H7.1, RP11-428G5.7, HMGA1P1, MTND6P3, ACTBP9, ARL5C, CBX1P1, ZNF726, RAB6D, ACTBP7, GPX1P2, AL590762.6, CTC-512J14.7, CTD-2060C23.1, BMS1P9, SUMO1P2, RP11-255B23.1, CDC42P3, BUB1B-PAK6, RPSAP26, SETP16, RP11-40G16.1, ARL6IP1P1, SLC25A51P3, RPL21P121,
SCGB2A2, PAK5, CDC42P4, CTD-2325K12.1, PAICSP1, SETP9, NPM1P11, RP11-613F7.1, RP11-428P16.3, FSCN1P1, USP12PX, GPR61, CTD-2561J22.2, RPL7P20, ACTBP11, CRB2, RP11-8J23.1, KHDRBS2, AC136616.1, VAX1, RP11-244N20.7, ODAPH, SETP4, RP5-961K14.2, NUTF2P2,
BMS1P13, PRLHR, HAUS5, RPL31P58, NHSL1, ZNF962P, CLEC4C, HARBI1, HSPB9, RP11-292B8.2, RUNDC3B, RAP2B, CTD-2583A14.10, RP11-290L1.4, TESMIN, SEC14L3, RAG1, RP11-244J10.1, BMS1P11, RBMY2FP, RP11-849F2.10, FOXI2, AC018463.4, TPTE2P6, RP11-730G20.2,
KNG1, AC016582.2, SLC19A4P, RP1-34L19.1, AL356289.1, PP2D1, FAM9B, AGBL2, TM4SF20, RAB39A, WDR76, ACTBP8, AC083899.1, GLRA1, ZFP2, TBP, CCNI2, AGBL3, NUDT19, RP11-15H20.8, CTD-3105H18.14, TMEM150B, RLIMP2, GAL, SORD2P,
RP11-722G7.1, CPHL1P, COA6, HOATZ, TERB2, OTUD6A, FGD5P1, CDH17, LGSN, GCNT7, SLC10A1, PCSK2, C19orf67, CDC27P1, RP11-365F18.3, MTND4P30, TCAM1P, RPS11P6, SPC24, TIMM22, RP11-43P5.1, CHAC2, GSTT4, C9orf43, C20orf144,
TUSC1, DLK2, THAP10, DSTNP2, EIF5AL1, MTCO1P53, GALNT9, AC069282.6, ZNF90P3, NANOGP1, TUNAR, PPP2R2C, SHC1P2, SMPDL3B, RP11-350G24.2, TAF5, AC069542.1, AC129778.2, LSM12, TLNRD1, ADARB2, GINS1, ACTBP2, ARHGAP42P4, PSMD4P1,
SLAIN1, NBEAP1, RAD54L, MTND1P10, NCR1, OR1AB1P, PAK1IP1, FDXACB1, CFAP206, PNPO, CASKIN1, ASGR1, TDRD12, UBE2G1, GSDMC, ZNF22, FERP1, B3GNT7, TXNL4B, USP29, CTD-2369P2.12, DCAKD, POTEI, SPATA4, ASXL3,
TTLL2, EPHX4, ZNF280C, SIGLEC14, SLC35F6, RP11-1223D19.2, SRCIN1, PHF7, BOLA2P2, DHX33, AC138517.6, RPS12P26, RBBP4, CTC-359D24.3, LRTM3, STX1B, CEP41, RP11-451G4.2, RPL23AP87, RP11-270M14.1, OR7E162P, ESRRB, ESCO2, HSD17B13, FKBP1C,
RP11-24B13.2, MEI4, ZNF468, KIF19, DDX52, MED12L, KSR2, DEDD, GPR37L1, LRTM1, SWSAP1, MAX, TMEM169, RNF222, DUS4L, BCL10, SHISA2, MAGIX, GABBR2, ERC2, FAR2P1, ARF6, FOXD2, TMPPE, CTC-543D15.1,
GOLGA6L6, TAFA2, TAPBP, MTFMT, RPS13P2, TMEM97, UNC79, PIM2, CCNE2, RP1-190J20.2, ZNF286B, WDCP, GPX1P1, NOL9, GEMIN2, IQCK, GRM6, GLB1L2, SERPINB9, WNK3, RNF2, CMC4, SLC24A2, PRRT2, ADH6,
ITPRIPL1, AC008132.13, NKX3-1, RAB8A, FAM124A, FAM110B, PDGFA, RPS3AP46, RP11-354K4.1, RP11-358L22.2, NR6A1, HERPUD2, SIPA1L3, PPM1N, LRRD1, MIXL1, CNDP1, CFAP107, TFR2, SLC25A34, VSIG10, NUSAP1, CFAP157, CIAO3, TNFRSF13C

Transcription factor: DMRTA1 (DMRT like family A1)
